GO term: lateral plasma membrane
Species: Xenopus laevis
Database: Gene Ontology annotations
Description: The portion of the plasma membrane at the lateral side of the cell. In epithelial cells, lateral plasma membranes are on the sides of cells which lie at the interface of adjacent cells.
Identifier: GO:0016328
Parent terms: is a cellular anatomical structure; part of plasma membrane
Aspect: cellular component
Evidence codes: IEA electronic annotation; ISS sequence or structural similarity

Genes annotated directly (4):
- actn1.L (actinin alpha 1 L homeolog): located in, ISS
- actn1.S (actinin alpha 1 S homeolog): located in, ISS
- popdc1.L (popeye domain cAMP effector 1 L homeolog): located in, ISS; IEA
- popdc1.S (popeye domain cAMP effector 1 S homeolog): located in, ISS; IEA

Genes annotated directly: located in, IEA (4):
- mark2.L (microtubule affinity regulating kinase 2 L homeolog)
- tbcd.L (tubulin folding cofactor D L homeolog)
- itgb1.S (integrin subunit beta 1 S homeolog)
- kcnb1.S (potassium channel, voltage gated Shab related subfamily B, member 1 S homeolog)
